Disease: blindness
Species: Caenorhabditis elegans
Database: Alliance of Genome Resources disease annotations
Description: An eye disease characterized by a lack or loss of vision.
Identifier: DOID:1432
Synonyms: acquired blindness; amauroses; amaurosis; complete blindness; hysterical blindness; legal blindness
Parent terms: is a eye disease; is a Vision Disorders
Child terms with annotated genes: Norrie disease (2); color blindness (14); Deaf-Blind Disorders (13)
Evidence codes: IEA electronic annotation

Associated genes (8):
- zmp-5 (Peptidase metallopeptidase domain-containing protein): implicated via orthology, IEA based on MMP1 (Hsa)
- ceh-10 (Homeobox protein ceh-10): implicated via orthology, IEA based on VSX2 (Hsa)
- mai-2 (ATPase inhibitor mai-2, mitochondrial): implicated via orthology, IEA based on atp5if1a (Dre)
- hum-4 (Myosin motor domain-containing protein): implicated via orthology, IEA based on Myo15a (Rno)
- Y53F4B.12 (Amino acid permease/ SLC12A domain-containing protein): implicated via orthology, IEA based on Slc7a14 (Mmu)
- nte-2 (Putative patatin-like phospholipase domain-containing protein M110.7): implicated via orthology, IEA based on sws (Dme)
- aipr-1 (AIP/AIPL N-terminal FKBP-type PPIase domain-containing protein): implicated via orthology, IEA based on AIPL1 (Hsa)
- nte-1 (Patatin-like phospholipase domain-containing protein ZK370.4): implicated via orthology, IEA based on sws (Dme)

Further genes annotated to more specific terms (29):
abts-1, atf-6, calm-1, cdh-5, cfz-2, che-6, cisd-1, cng-1, cng-2, cng-3, ddp-1, F57C9.6, gpa-16, gpa-4, hars-1, hum-6, lin-17, prps-1, tax-2, tax-4, tin-13, tyr-1, tyr-2, tyr-3, tyr-5,
unc-30, W04G3.5, Y67D8C.22, ZK792.4
